Sphyrna lewini: curated Gene Ontology annotations
Source: UniProt-GOA
Evidence codes: ISS sequence or structural similarity

mitochondrial inner membrane (cellular component, GO:0005743)
- mt-cyb (Cytochrome b): located in, ISS
